microRNA set: Iffo2
Species: Mus musculus
Database: miEAA, NPInter mature

microRNAs (39):
mmu-miR-101a-3p, mmu-miR-101b-3p, mmu-miR-1190, mmu-miR-128-3p, mmu-miR-133a-3p, mmu-miR-144-3p, mmu-miR-16-1-3p, mmu-miR-191-3p, mmu-miR-199a-3p, mmu-miR-199b-3p, mmu-miR-205-5p, mmu-miR-21a-3p, mmu-miR-21c, mmu-miR-22-3p, mmu-miR-24-1-5p, mmu-miR-24-2-5p, mmu-miR-27a-3p, mmu-miR-27b-3p, mmu-miR-28a-3p, mmu-miR-30a-3p, mmu-miR-30b-3p, mmu-miR-30c-2-3p, mmu-miR-30d-5p, mmu-miR-30e-3p, mmu-miR-335-3p,
mmu-miR-340-3p, mmu-miR-3475-3p, mmu-miR-384-3p, mmu-miR-421-3p, mmu-miR-466l-3p, mmu-miR-468-3p, mmu-miR-511-5p, mmu-miR-6539, mmu-miR-686, mmu-miR-703, mmu-miR-7239-3p, mmu-miR-760-3p, mmu-miR-804, mmu-miR-9-3p
